Organism: Bos taurus
Source: Gene Ontology annotations
Aspect: biological process
Evidence codes: IEA electronic annotation

Genes annotated directly (1):
- PKD1 (polycystin 1, transient receptor potential channel interacting): involved in, IEA

Further genes annotated to more specific terms (2):
HES1, TMED2

GO term: placenta blood vessel development
The process whose specific outcome is the progression of a blood vessel of the placenta over time, from its formation to the mature structure.
Identifier: GO:0060674
Parent terms: is a blood vessel development; part of placenta development
Child terms with annotated genes: labyrinthine layer blood vessel development (2)
